cation transmembrane transporter activity (GO:0008324)
Caenorhabditis elegans, WormEnrichr library GO Molecular Function 2018

Set type: genes annotated to a Gene Ontology molecular function

Genes (21):
amt-1, amt-2, amt-3, amt-4, cca-1, emc-5, gon-2, laat-1, mca-1, mca-2, mca-3, nuaf-6, oct-1, osm-9, pezo-1, rhr-1, rhr-2, T10F2.2, unc-77, unc-8, unc-80
